GO term: actomyosin contractile ring assembly
Species: Danio rerio
Database: Gene Ontology annotations
Description: The process of assembly of a ring composed of actin, myosin, and associated proteins that will function in cytokinesis.
Identifier: GO:0000915
Synonyms: contractile ring assembly; cytokinesis, actomyosin contractile ring assembly
Parent terms: is a assembly of actomyosin apparatus involved in cytokinesis; is a actomyosin contractile ring organization
Child terms with annotated genes: mitotic actomyosin contractile ring assembly (1); actomyosin contractile ring assembly actin filament organization (1)
Aspect: biological process
Evidence codes: IBA biological aspect of ancestor

Genes annotated directly (3):
- rtknb (rhotekin b): involved in, IBA
- rtkna (rhotekin a): involved in, IBA
- anln (anillin, actin binding protein): involved in, IBA

Further genes annotated to more specific terms (1):
iqgap2
